Disease: arrhythmogenic right ventricular dysplasia 14
Species: Rattus norvegicus
Database: Alliance of Genome Resources disease annotations
Description: An arrhythmogenic right ventricular dysplasia that characterized by palpitations, chest pain, and presyncope and that has material basis in heterozygous mutation in the CDH2 gene on chromosome 18q12.
Identifier: DOID:0080959
Synonyms: arrhythmogenic right ventricular cardiomyopathy 14; ARVC14; ARVD14; familial arrhythmogenic right ventricular dysplasia 14
Parent terms: is a arrhythmogenic right ventricular cardiomyopathy; is a autosomal dominant disease
Evidence codes: IEA electronic annotation

Associated genes (1):
- Cdh2 (cadherin 2): implicated via orthology, IEA based on CDH2 (Hsa)
